Organism: Homo sapiens
Source: miEAA, NPInter precursor

microRNAs (1):
- hsa-mir-1301

microRNA set: EBNA1BP2
